Organism: Rattus norvegicus
Source: Gene Ontology annotations
Aspect: biological process
Further genes annotated only to more specific terms: 463
Evidence codes: ISS sequence or structural similarity

Genes annotated directly (1):
- Pdgfa (platelet derived growth factor subunit A): involved in, ISS

GO term: cell projection assembly
Formation of a prolongation or process extending from a cell, e.g. a flagellum or axon.
Identifier: GO:0030031
Synonyms: formation of a cell surface projection
Parent terms: is a cellular component assembly; is a cell projection organization
Child terms with annotated genes: plasma membrane bounded cell projection assembly (463)
